Gene list: alcohol dehydrogenase (NADP+) activity (GO:0008106)
Species: Caenorhabditis elegans
Database: WormEnrichr library GO Molecular Function 2018
Set type: genes annotated to a Gene Ontology molecular function

Genes (11):
- F53F1.3 (NADP-dependent oxidoreductase domain-containing protein)
- Y39G8B.1 (NADP-dependent oxidoreductase domain-containing protein)
- C01G5.5 (NADP-dependent oxidoreductase domain-containing protein)
- exc-15 (NADP-dependent oxidoreductase domain-containing protein)
- C56G3.2 (NADP-dependent oxidoreductase domain-containing protein)
- K07C5.2 (NADP-dependent oxidoreductase domain-containing protein)
- ZC443.1 (NADP-dependent oxidoreductase domain-containing protein)
- ZK1290.5 (putative oxidoreductase ZK1290.5)
- Y39G8B.2 (NADP-dependent oxidoreductase domain-containing protein)
- C07D8.6 (NADP-dependent oxidoreductase domain-containing protein)
- F53F1.2 (NADP-dependent oxidoreductase domain-containing protein)
